Life stage: 412 min post first-cleavage Ce
Species: Caenorhabditis elegans
Database: WormBase development annotations
Description: The time period encompassing the 412nd minute post first cleavage at 20 Centigrade with respect to Sulston's lineage tree.
Identifier: WBls:0000523
Parent terms: is a occurrent; is a C. elegans life stage occurring during comma embryo; part of comma embryo Ce

Genes expressed at this stage: WBPaper00040986 (56):
- alr-1 (Homeobox ARX homolog alr-1)
- ama-1 (DNA-directed RNA polymerase II subunit RPB1)
- attf-4 (AT hook-containing protein attf-4)
- C25D7.10 (TPT domain-containing protein)
- C50F7.5 (Basic proline-rich protein)
- cdc-5L (Cell division cycle 5-like protein)
- ceh-16 (Homeobox protein engrailed-like ceh-16)
- ceh-21 (Homeobox protein ceh-21)
- ceh-41 (Homeobox domain-containing protein)
- ceh-43 (Homeobox domain-containing protein;Homeobox protein ceh-43)
- ceh-6 (Homeobox protein ceh-6)
- cep-1 (Transcription factor cep-1)
- cnd-1 (Neurogenic differentiation factor 1)
- dhhc-10 (Palmitoyltransferase)
- die-1 (C2H2-type domain-containing protein)
- dsl-1 (Delta-like protein dsl-1)
- egl-27 (Egg-laying defective protein 27;GATA-type domain-containing protein)
- egl-5 (Homeobox protein egl-5)
- elt-1 (GATA-type domain-containing protein;Transcription factor elt-1)
- elt-6 (Transcription factor elt-6)
- eor-1 (C2H2-type domain-containing protein;Zinc finger protein)
- F21D5.9 (C2H2-type domain-containing protein)
- fkh-4 (Forkhead box protein fkh-4)
- gadr-1 (pseudo)
- ges-1 (Gut esterase 1)
- glp-1 (glp-1/Notch intracellular domain)
- lin-26 (Transcription factor lin-26)
- lin-39 (Homeobox protein lin-39)
- lsy-27 (Zinc finger protein lsy-27)
- mab-5 (Homeobox protein mab-5)
- madf-10 (MADF domain-containing protein)
- mnm-2 (Zinc finger protein mnm-2)
- moe-3 (CCCH-type zinc finger protein moe-3)
- myrf-2 (Myelin regulatory factor homolog 2, N-terminal)
- nfyb-1 (Nuclear transcription factor Y subunit nfyb-1)
- nhr-171 (Nuclear receptor domain-containing protein)
- nhr-23 (Nuclear hormone receptor family member nhr-23)
- nhr-25 (Nuclear hormone receptor family member nhr-25)
- nhr-49 (NR LBD domain-containing protein;Nuclear hormone receptor family member nhr-49)
- nhr-68 (NR LBD domain-containing protein;Nuclear hormone receptor family member nhr-68)
- nhr-69 (Nuclear hormone receptor family member nhr-69)
- pal-1 (Homeobox protein pal-1)
- pgp-3 (Multidrug resistance protein pgp-3)
- pha-4 (Defective pharyngeal development protein 4)
- R144.3 (C2H2-type domain-containing protein)
- rad-54.L2 (Helicase ARIP4;Helicase ATP-binding domain-containing protein)
- rbm-26 (C3H1-type domain-containing protein;RRM domain-containing protein)
- saeg-2 (Suppressor of activated egl-4 protein 2)
- sdz-28 (BTB domain-containing protein)
- sup-37 (C2H2-type domain-containing protein)
- swsn-7 (ARID domain-containing protein;SWI/SNF chromatin remodeling complex subunit swsn-7)
- tbx-8 (T-box transcription factor tbx-8)
- tps-2 (Alpha,alpha-trehalose-phosphate synthase;Trehalose-6-phosphate phosphatase C-terminal domain-containing protein)
- ttx-3 (LIM/homeobox protein ttx-3)
- unc-130 (Forkhead box protein unc-130)
- zip-8 (bZIP transcription factor 8)
